SM1L.paa
Caenorhabditis elegans, Alliance of Genome Resources curated wild-type expression

Diagonal tail muscle cell of pedigree SM1L.paa.

Identifier: WBbt:0007293
Parent terms: is a post-embryonic cell; is a diagonal muscle left

Genes expressed here (1):
- dig-1 (Mesocentin): (Nematoda Life Stage, in situ reporter) PMID:16887823
